Organism: Homo sapiens
Source: Harmonizome dataset TargetScan Predicted Conserved microRNA Targets
Set type: microRNA
Association: target gene-microRNA associations predicted using conserved miRNA seed sequences
Measurement: association by computational motif search

Genes (310):
PCSK1, PSIP1, ROCK2, RIDA, PGM3, RELCH, CD6, AKIRIN1, MAP4K4, STK17B, SGMS2, MCL1, OBI1, CBX6, AFAP1L2, FMO5, PNMA2, RFC3, ADK, ACR, COL5A2, NFAT5, RAB9B, HSD17B11, TMEM267,
PGRMC1, MAP4K2, CIMAP2, PDE4A, EFCAB14, PI4KB, GUCY2C, ZSCAN30, COPZ1, ELL3, SIKE1, ZNF512, OSBPL9, AGPS, CAMLG, CLCNKB, AHCY, STX3, INTS14, CLCNKA, LCOR, ENSA, LHFPL5, CNNM2, CCDC88A,
NLK, COL6A5, FGF11, RHOG, MN1, REV1, SDHC, IRAK3, WDR19, TLN2, APH1B, SLC29A3, CDON, SLITRK2, KCNJ14, PRR3, PUS7, KCNH2, PPP2R5E, C8orf82, PIGA, SERPINH1, SLX4, ZBTB18, LRRC20,
CSMD3, RSF1, ALDH6A1, HMGB3, FLT1, NIPAL4, PFKFB3, DNALI1, ARIH2, HNRNPA3, JADE1, CRY2, BLOC1S2, ZBTB3, AFF2, PATL1, SPOCK1, GOLGA7B, LINC03040, CAP1, FBXW7, ZNF398, NRARP, SPATA2, CISH,
SFRP2, HUNK, CLDN22, SMIM21, SINHCAF, SHANK2, INPP5B, A1CF, VCPIP1, PLA2G15, ABAT, PHACTR4, ERGIC2, HSPA9, GPRIN1, TENT4B, NMUR1, RAVER2, MOSMO, SLC6A2, PHETA2, GRB2, SSH1, LRTM2, MAF,
PTPRT, CDKN1C, SEMA3A, FAM168B, SMAD7, KRT82, PLEKHF2, AKAP12, UHMK1, RBBP4, GMPR2, NXPH3, ADIPOQ, SDC3, BCAT1, HTRA2, BAGE2, BAGE3, PDGFA, PIGF, TRIM67, SLC9A8, ANAPC16, CALU, DDX10,
BTBD7, OR10J1, RSU1, TNS3, NAA20, EFNA2, KIAA1549L, AIF1L, PCDH10, KPNA4, MBD6, GNS, NT5C2, ERCC6L2, STXBP4, PGAP2, URM1, LAT, DMP1, SF3B3, BAGE5, BAGE4, MLANA, ZSWIM5, CASKIN2,
SNX20, GINS4, VAMP2, PLTP, CD93, GNL1, NUCKS1, PHLPP2, PHC2, KCTD7, ERMP1, RIOX2, DOCK5, IQSEC2, ANKRD50, TET3, RAB4B, NEFL, VPS37D, PURB, RORC, DCTN1, NYAP1, MDGA1, ACIN1,
IGF2BP1, WASF2, NEMP2, HSPA12B, CAPS, PKLR, SLC2A1, RAB6B, KIF3C, CSNK1G1, AQP6, EDA, DCUN1D2, SEC61A1, FAF2, ATP6V0D1, PDP2, SZRD1, KLHDC3, REPIN1, HS6ST3, HIF1AN, PCBP2, POFUT1, NUMBL,
EAF1, ELAVL2, DRC4, SARM1, CCDC6, PACSIN1, USP35, LHX6, LRRC8B, RAB15, MYO6, TRIQK, PPARA, APBA1, DENND1A, FOXJ3, NOVA1, NPLOC4, FBXL20, TAF8, MTX3, STEAP2, SHISA7, ELK4, CCDC9B,
SLC7A1, ITGA2, KPNA6, ITGA10, CTDSPL, ST3GAL1, SRCIN1, STX11, DAAM2, THRB, ENTPD7, CDKN2B, XYLT1, ARHGAP19, ASXL2, SPRY3, RNF125, IL17RD, TGIF2, MTF1, POLR2J3, PRELP, YPEL2, SYNJ2BP, FKTN,
TBC1D30, NPTX1, MEX3A, FRAT1, PLXNA2, AMER1, CCDC97, SH3TC2, PHYHIP, SLC24A4, HEYL, PHC3, BCL2L15, BTBD3, RPS6KL1, SELENON, NFASC, MYO5A, TANC2, UCK2, ARHGAP26, BAIAP2, GNAT1, CACNA1E, KLHL18,
EEIG1, ANK1, DCX, DCP2, BMF, DDHD1, MFAP3, RIMBP2, SUSD6, RND2

Set: hsa-miR-3664-3p
Link: http://www.targetscan.org/cgi-bin/targetscan/vert_70/targetscan.cgi?mirg=hsa-miR-3664-3p
